microRNA set: KIF7
Species: Homo sapiens
Database: miEAA, NPInter mature

microRNAs (25):
- hsa-miR-126-3p
- hsa-miR-1290
- hsa-miR-150-3p
- hsa-miR-188-3p
- hsa-miR-204-5p
- hsa-miR-211-5p
- hsa-miR-2114-3p
- hsa-miR-2116-3p
- hsa-miR-218-2-3p
- hsa-miR-224-3p
- hsa-miR-29b-1-5p
- hsa-miR-29b-2-5p
- hsa-miR-3156-5p
- hsa-miR-342-3p
- hsa-miR-374a-3p
- hsa-miR-374b-3p
- hsa-miR-409-3p
- hsa-miR-4287
- hsa-miR-490-3p
- hsa-miR-497-3p
- hsa-miR-522-3p
- hsa-miR-532-3p
- hsa-miR-584-5p
- hsa-miR-607
- hsa-miR-623
